regulation of platelet activation
Gallus gallus, Gene Ontology annotations

Any process that modulates the rate or frequency of platelet activation. Platelet activation is a series of progressive, overlapping events triggered by exposure of the platelets to subendothelial tissue.

Identifier: GO:0010543
Parent terms: is a regulation of cell activation
Regulates: regulates platelet activation
Child terms with annotated genes: negative regulation of platelet activation (3); positive regulation of platelet activation (6); regulation of platelet aggregation (12)
Aspect: biological process
Evidence codes: IBA biological aspect of ancestor; IEA electronic annotation; ISS sequence or structural similarity

Genes annotated directly (3):
- HRG (histidine rich glycoprotein): involved in, IBA
- TEC (tec protein tyrosine kinase): involved in, IEA
- SYK (spleen associated tyrosine kinase): involved in, ISS

Further genes annotated to more specific terms (17):
ADGRG1, C1QTNF1, CD9, CELA2A, EMILIN2, GP5, GP9, MMRN1, PDPN, PEAR1, PLA2G4A, PRKCA, PRKCQ, SH2B3, SVEP1, TLR4, VPS33B
